GO term: miRNA transcription
Species: Homo sapiens
Database: Gene Ontology annotations
Description: The cellular synthesis of microRNA (miRNA) transcripts. MicroRNA genes are synthesized as primary (pri) miRNA transcripts and subsequently processed to produce the ~22nt miRNAs that function in gene regulation.
Identifier: GO:0061614
Synonyms: microRNA gene transcription; miRNA gene transcription; pri-miRNA transcription by RNA polymerase II; pri-miRNA transcription from RNA polymerase II promoter; primary miRNA gene transcription
Parent terms: is a DNA-templated transcription; is a miRNA metabolic process
Aspect: biological process
Evidence codes: IEA electronic annotation; ISS sequence or structural similarity

Genes annotated directly (2):
- DDX17 (DEAD-box helicase 17): involved in, IEA
- DDX5 (DEAD-box helicase 5): involved in, ISS
